Organism: Homo sapiens
Source: miEAA, NPInter mature

microRNAs (29):
hsa-miR-362-3p, hsa-miR-25-3p, hsa-miR-1278, hsa-miR-486-3p, hsa-miR-497-3p, hsa-miR-581, hsa-miR-29a-3p, hsa-miR-138-2-3p, hsa-miR-1272, hsa-miR-1236-3p, hsa-miR-26b-3p, hsa-miR-758-3p, hsa-miR-3182, hsa-miR-3167, hsa-miR-155-3p, hsa-miR-643, hsa-miR-92b-3p, hsa-miR-1915-3p, hsa-miR-1538, hsa-miR-214-5p, hsa-miR-664a-3p, hsa-miR-877-3p, hsa-miR-92a-1-5p, hsa-miR-3200-3p, hsa-miR-500b-5p,
hsa-miR-331-3p, hsa-miR-136-3p, hsa-miR-876-5p, hsa-miR-5590-3p

microRNA set: CHURC1
